# conjugation with cellular fusion

Organism: Candida parapsilosis CDC317
Source: Gene Ontology annotations
Aspect: biological process
Evidence codes: IEA electronic annotation

A conjugation process that results in the union of cellular and genetic information from compatible mating types. An example of this process is found in Saccharomyces cerevisiae.

Genes annotated directly: acts upstream of or within, IEA (6):
- RAS1 (Ras family GTPase)
- CPAR2_104330 (uncharacterized protein)
- CSC25 (Ras family guanine nucleotide exchange factor)
- HST6 (ATP-binding cassette alpha-factor transporter)
- RBP1 (peptidylprolyl isomerase)
- CPAR2_703940 (proteinase B)

Further genes annotated to more specific terms (11):
- ACF2 (Acf2p)
- CPAR2_400520 (F-actin-capping protein subunit beta)
- CPAR2_700340 (17-beta-hydroxysteroid dehydrogenase-like protein)
- CPAR2_803250 (uncharacterized protein)
- ENG1 (endo-1,3(4)-beta-glucanase)
- MYO2 (myosin 2)
- PFY1 (profilin)
- SST2 (GTPase-activating protein)
- STE3 (Ste3p)
- VPS22 (ESCRT-II subunit protein)
- XOG1 (glucan 1,3-beta-glucosidase)

Identifier: GO:0000747
Parent terms: is a sexual reproduction
Child terms with annotated genes: karyogamy involved in conjugation with cellular fusion (1); cytogamy (5); pheromone response MAPK cascade (3); mating projection tip cell wall disassembly (4)
